Organism: Homo sapiens
Source: Enrichr library HuBMAP ASCTplusB augmented 2022
Set type: marker genes of a cell type
Resource: https://hubmapconsortium.github.io/ccf-asct-reporter/

Genes (102):
- ADAM28 (ADAM metallopeptidase domain 28)
- AIM2 (absent in melanoma 2)
- BANK1 (B cell scaffold protein with ankyrin repeats 1)
- BIRC3 (baculoviral IAP repeat containing 3)
- BLNK (B cell linker)
- CCL22 (C-C motif chemokine ligand 22)
- CCR1 (C-C motif chemokine receptor 1)
- CCR6 (C-C motif chemokine receptor 6)
- CD19 (CD19 molecule)
- CD22 (CD22 molecule)
- CD24 (CD24 molecule)
- CD40 (CD40 molecule)
- CD72 (CD72 molecule)
- CD74 (CD74 molecule)
- CD79A (CD79a molecule)
- CD79B (CD79b molecule)
- CD83 (CD83 molecule)
- CD86 (CD86 molecule)
- CLEC17A (C-type lectin domain containing 17A)
- CLECL1 (C-type lectin like 1)
- CLNK (cytokine dependent hematopoietic cell linker)
- COL19A1 (collagen type XIX alpha 1 chain)
- CPNE5 (copine 5)
- CSF2RB (colony stimulating factor 2 receptor subunit beta)
- CTSH (cathepsin H)
- CTSS (cathepsin S)
- CYBB (cytochrome b-245 beta chain)
- FAM177B (family with sequence similarity 177 member B)
- FCER2 (Fc epsilon receptor II)
- FCGR2B (Fc gamma receptor IIb)
- FCRL1 (Fc receptor like 1)
- FCRL2 (Fc receptor like 2)
- FCRL4 (Fc receptor like 4)
- FCRLA (Fc receptor like A)
- FGD2 (FYVE, RhoGEF and PH domain containing 2)
- HLA-DMA (major histocompatibility complex, class II, DM alpha)
- HLA-DMB (major histocompatibility complex, class II, DM beta)
- HLA-DOA (major histocompatibility complex, class II, DO alpha)
- HLA-DOB (major histocompatibility complex, class II, DO beta)
- HLA-DPA1 (major histocompatibility complex, class II, DP alpha 1)
- HLA-DPB1 (major histocompatibility complex, class II, DP beta 1)
- HLA-DQA1 (major histocompatibility complex, class II, DQ alpha 1)
- HLA-DQB1 (major histocompatibility complex, class II, DQ beta 1)
- HLA-DRA (major histocompatibility complex, class II, DR alpha)
- HLA-DRB1 (major histocompatibility complex, class II, DR beta 1)
- HLA-DRB3 (major histocompatibility complex, class II, DR beta 3)
- HVCN1 (hydrogen voltage gated channel 1)
- ICOSLG (inducible T cell costimulator ligand)
- IFI30 (IFI30 lysosomal thiol reductase)
- IFNLR1 (interferon lambda receptor 1)
- IGHA1 (immunoglobulin heavy constant alpha 1)
- IGHD (immunoglobulin heavy constant delta)
- IGHE (immunoglobulin heavy constant epsilon)
- IGHG1 (immunoglobulin heavy constant gamma 1 (G1m marker))
- IGHG2 (immunoglobulin heavy constant gamma 2 (G2m marker))
- IGHG3 (immunoglobulin heavy constant gamma 3 (G3m marker))
- IGHM (immunoglobulin heavy constant mu)
- IGHV1-18 (immunoglobulin heavy variable 1-18)
- IGHV3-21 (immunoglobulin heavy variable 3-21)
- IGHV3-7 (immunoglobulin heavy variable 3-7)
- IGHV3-74 (immunoglobulin heavy variable 3-74)
- IGKC (immunoglobulin kappa constant)
- IGLC2 (immunoglobulin lambda constant 2)
- IGLC3 (immunoglobulin lambda constant 3 (Kern-Oz+ marker))
- IGLL5 (immunoglobulin lambda like polypeptide 5)
- IGLV1-51 (immunoglobulin lambda variable 1-51)
- IGLV2-11 (immunoglobulin lambda variable 2-11)
- IGLV2-14 (immunoglobulin lambda variable 2-14)
- IGLV2-8 (immunoglobulin lambda variable 2-8)
- IGLV3-1 (immunoglobulin lambda variable 3-1)
- IL4I1 (interleukin 4 induced 1)
- IRF8 (interferon regulatory factor 8)
- LILRB1 (leukocyte immunoglobulin like receptor B1)
- LRRK2 (leucine rich repeat kinase 2)
- LY86 (lymphocyte antigen 86)
- LYN (LYN proto-oncogene, Src family tyrosine kinase)
- MACROD2 (mono-ADP ribosylhydrolase 2)
- MCOLN2 (mucolipin TRP cation channel 2)
- MOB3B (MOB kinase activator 3B)
- MS4A1 (membrane spanning 4-domains A1)
- MS4A7 (membrane spanning 4-domains A7)
- NAPSB (napsin B aspartic peptidase (pseudogene))
- NCF1 (neutrophil cytosolic factor 1)
- NCF1C (neutrophil cytosolic factor 1C (pseudogene))
- NCF2 (neutrophil cytosolic factor 2)
- PHACTR1 (phosphatase and actin regulator 1)
- PLD4 (phospholipase D family member 4)
- PTAFR (platelet activating factor receptor)
- PTPRO (protein tyrosine phosphatase receptor type O)
- RASGRP3 (RAS guanyl releasing protein 3)
- SIGLEC10 (sialic acid binding Ig like lectin 10)
- SLC12A3 (solute carrier family 12 member 3)
- SNX22 (sorting nexin 22)
- SNX29P2 (sorting nexin 29 pseudogene 2)
- SPIB (Spi-B transcription factor)
- TCL1A (TCL1 family AKT coactivator A)
- TLR1 (toll like receptor 1)
- TLR10 (toll like receptor 10)
- TNFRSF13B (TNF receptor superfamily member 13B)
- TNFRSF13C (TNF receptor superfamily member 13C)
- VPREB3 (V-set pre-B cell surrogate light chain 3)
- ZNF860 (zinc finger protein 860)

Gene list: Naive B cell - Thoracic Thymus
